proteasome-activating nucleotidase complex
Homo sapiens, Enrichr library Jensen COMPARTMENTS

Set type: proteins located in a subcellular compartment
Resource: http://compartments.jensenlab.org/

Genes (23):
ADIPOQ, AKR1B10, CEP70, CLPX, CSN2, CTU1, FOLH1, LEPR, MMD, MOCOS, PAOX, PDPN, POP5, PPRC1, PPY, PRDM10, RAN, RETN, SERPINB2, SMOX, TNIP1, URM1, ZIC1
